Organism: Mus musculus
Source: CellMarker 2.0
Tissue: Uterus
Condition: normal

Marker genes (1):
- Siglech (sialic acid binding Ig-like lectin H): experiment (PMID 35123575)

Cell type: Plasmacytoid dendritic cell(pDC), Uterus
Cell Ontology: CL:0000784
Papers: Single-cell analysis of mouse uterus at the invasion phase of embryo implantation. Cell & bioscience 2022 (PMID 35123575)
